L-cysteine desulfurase complex
Sus scrofa, Gene Ontology annotations

A protein complex capable of cysteine desulfurase activity decomposing L-cysteine to L-alanine and sulfur. It belongs to a ubiquitous family of pyridoxal 5-phosphate (PLP)-dependent enzymes.

Identifier: GO:1990221
Parent terms: is a sulfurtransferase complex
Child terms with annotated genes: mitochondrial [2Fe-2S] assembly complex (5)
Aspect: cellular component
Evidence codes: IBA biological aspect of ancestor

Genes annotated directly (1):
- LYRM4 (LYR motif containing 4): part of, IBA

Further genes annotated to more specific terms (4):
- ISCU (iron-sulfur cluster assembly enzyme)
- FXN (frataxin)
- NFS1 (NFS1 cysteine desulfurase)
- NDUFAB1 (NADH:ubiquinone oxidoreductase subunit AB1)
